# protein glycosylation

Organism: Homo sapiens
Source: Harmonizome dataset GO Biological Process Annotations 2023
Set type: biological process
Association: gene-biological process associations from curated gene annotations
Measurement: association by literature curation

A protein modification process that results in the addition of a carbohydrate or carbohydrate derivative unit to a protein amino acid, e.g. the addition of glycan chains to proteins. (Gene Ontology, GO_0006486)

Genes (148):
- A4GALT (alpha 1,4-galactosyltransferase (P1PK blood group))
- A4GNT (alpha-1,4-N-acetylglucosaminyltransferase)
- ALG1 (ALG1 chitobiosyldiphosphodolichol beta-mannosyltransferase)
- ALG10 (ALG10 alpha-1,2-glucosyltransferase)
- ALG10B (ALG10 alpha-1,2-glucosyltransferase B)
- ALG11 (ALG11 alpha-1,2-mannosyltransferase)
- ALG12 (ALG12 alpha-1,6-mannosyltransferase)
- ALG1L2 (ALG1 chitobiosyldiphosphodolichol beta-mannosyltransferase like 2)
- ALG3 (ALG3 alpha-1,3- mannosyltransferase)
- ALG5 (ALG5 dolichyl-phosphate beta-glucosyltransferase)
- ALG6 (ALG6 alpha-1,3-glucosyltransferase)
- ALG8 (ALG8 alpha-1,3-glucosyltransferase)
- ALG9 (ALG9 alpha-1,2-mannosyltransferase)
- AQP11 (aquaporin 11)
- ARFGEF1 (ARF guanine nucleotide exchange factor 1)
- B3GALNT1 (beta-1,3-N-acetylgalactosaminyltransferase 1 (Globoside blood group))
- B3GALNT2 (beta-1,3-N-acetylgalactosaminyltransferase 2)
- B3GALT1 (beta-1,3-galactosyltransferase 1)
- B3GALT2 (beta-1,3-galactosyltransferase 2)
- B3GALT4 (beta-1,3-galactosyltransferase 4)
- B3GALT5 (beta-1,3-galactosyltransferase 5)
- B3GALT6 (beta-1,3-galactosyltransferase 6)
- B3GNT1
- B3GNT2 (UDP-GlcNAc:betaGal beta-1,3-N-acetylglucosaminyltransferase 2)
- B3GNT3 (UDP-GlcNAc:betaGal beta-1,3-N-acetylglucosaminyltransferase 3)
- B3GNT4 (UDP-GlcNAc:betaGal beta-1,3-N-acetylglucosaminyltransferase 4)
- B3GNT5 (UDP-GlcNAc:betaGal beta-1,3-N-acetylglucosaminyltransferase 5)
- B3GNT7 (UDP-GlcNAc:betaGal beta-1,3-N-acetylglucosaminyltransferase 7)
- B3GNT9 (UDP-GlcNAc:betaGal beta-1,3-N-acetylglucosaminyltransferase 9)
- B4GALT1 (beta-1,4-galactosyltransferase 1)
- B4GALT5 (beta-1,4-galactosyltransferase 5)
- B4GALT7 (beta-1,4-galactosyltransferase 7)
- C1GALT1C1 (C1GALT1 specific chaperone 1)
- C20orf173 (chromosome 20 open reading frame 173)
- COG3 (component of oligomeric golgi complex 3)
- COG7 (component of oligomeric golgi complex 7)
- DAD1 (defender against cell death 1)
- DDOST (dolichyl-diphosphooligosaccharide--protein glycosyltransferase non-catalytic subunit)
- DOLPP1 (dolichyldiphosphatase 1)
- DPAGT1 (dolichyl-phosphate N-acetylglucosaminephosphotransferase 1)
- DPM1 (dolichyl-phosphate mannosyltransferase subunit 1, catalytic)
- DPM3 (dolichyl-phosphate mannosyltransferase subunit 3, regulatory)
- ENTPD5 (ectonucleoside triphosphate diphosphohydrolase 5)
- EOGT (EGF domain specific O-linked N-acetylglucosamine transferase)
- FKTN (fukutin)
- FUT1 (fucosyltransferase 1 (H blood group))
- FUT2 (fucosyltransferase 2 (H blood group))
- FUT3 (fucosyltransferase 3 (Lewis blood group))
- FUT4 (fucosyltransferase 4)
- FUT5 (fucosyltransferase 5)
- FUT6 (fucosyltransferase 6)
- FUT7 (fucosyltransferase 7)
- FUT8 (fucosyltransferase 8)
- FUT9 (fucosyltransferase 9)
- GAL3ST1 (galactose-3-O-sulfotransferase 1)
- GALNT1 (polypeptide N-acetylgalactosaminyltransferase 1)
- GALNT10 (polypeptide N-acetylgalactosaminyltransferase 10)
- GALNT11 (polypeptide N-acetylgalactosaminyltransferase 11)
- GALNT12 (polypeptide N-acetylgalactosaminyltransferase 12)
- GALNT13 (polypeptide N-acetylgalactosaminyltransferase 13)
- GALNT14 (polypeptide N-acetylgalactosaminyltransferase 14)
- GALNT16 (polypeptide N-acetylgalactosaminyltransferase 16)
- GALNT17 (polypeptide N-acetylgalactosaminyltransferase 17)
- GALNT18 (polypeptide N-acetylgalactosaminyltransferase 18)
- GALNT2 (polypeptide N-acetylgalactosaminyltransferase 2)
- GALNT3 (polypeptide N-acetylgalactosaminyltransferase 3)
- GALNT4 (polypeptide N-acetylgalactosaminyltransferase 4)
- GALNT5 (polypeptide N-acetylgalactosaminyltransferase 5)
- GALNT6 (polypeptide N-acetylgalactosaminyltransferase 6)
- GALNT7 (polypeptide N-acetylgalactosaminyltransferase 7)
- GALNT8 (polypeptide N-acetylgalactosaminyltransferase 8)
- GALNT9 (polypeptide N-acetylgalactosaminyltransferase 9)
- GALNTL5 (polypeptide N-acetylgalactosaminyltransferase like 5)
- GALNTL6 (polypeptide N-acetylgalactosaminyltransferase like 6)
- GCNT2 (glucosaminyl (N-acetyl) transferase 2 (I blood group))
- GCNT3 (glucosaminyl (N-acetyl) transferase 3, mucin type)
- GCNT4 (glucosaminyl (N-acetyl) transferase 4)
- GFPT1 (glutamine--fructose-6-phosphate transaminase 1)
- GFPT2 (glutamine--fructose-6-phosphate transaminase 2)
- GMPPB (GDP-mannose pyrophosphorylase B)
- GOLGA2 (golgin A2)
- KRTCAP2 (keratinocyte associated protein 2)
- LARGE1 (LARGE xylosyl- and glucuronyltransferase 1)
- LARGE2 (LARGE xylosyl- and glucuronyltransferase 2)
- LOC100288842
- MAGT1 (magnesium transporter 1)
- MAN1C1 (mannosidase alpha class 1C member 1)
- MGAT1 (alpha-1,3-mannosyl-glycoprotein 2-beta-N-acetylglucosaminyltransferase)
- MGAT2 (alpha-1,6-mannosyl-glycoprotein 2-beta-N-acetylglucosaminyltransferase)
- MGAT3 (beta-1,4-mannosyl-glycoprotein 4-beta-N-acetylglucosaminyltransferase)
- MGAT4A (alpha-1,3-mannosyl-glycoprotein 4-beta-N-acetylglucosaminyltransferase A)
- MGAT4B (alpha-1,3-mannosyl-glycoprotein 4-beta-N-acetylglucosaminyltransferase B)
- MGAT4C (MGAT4 family member C)
- MGAT4D (MGAT4 family member D)
- MGAT5 (alpha-1,6-mannosylglycoprotein 6-beta-N-acetylglucosaminyltransferase)
- MGAT5B (alpha-1,6-mannosylglycoprotein 6-beta-N-acetylglucosaminyltransferase B)
- MLEC (malectin)
- MOGS (mannosyl-oligosaccharide glucosidase)
- NPC1 (NPC intracellular cholesterol transporter 1)
- NUS1P3 (NUS1 pseudogene 3)
- OGA (O-GlcNAcase)
- OGT (O-linked N-acetylglucosamine (GlcNAc) transferase)
- OST4 (oligosaccharyltransferase complex subunit 4, non-catalytic)
- OSTC (oligosaccharyltransferase complex non-catalytic subunit)
- PDCD6 (programmed cell death 6)
- PGM3 (phosphoglucomutase 3)
- PLOD1 (procollagen-lysine,2-oxoglutarate 5-dioxygenase 1)
- PLOD2 (procollagen-lysine,2-oxoglutarate 5-dioxygenase 2)
- PLOD3 (procollagen-lysine,2-oxoglutarate 5-dioxygenase 3)
- PMM1 (phosphomannomutase 1)
- PMM2 (phosphomannomutase 2)
- POFUT1 (protein O-fucosyltransferase 1)
- POFUT3 (protein O-fucosyltransferase 3)
- POGLUT1 (protein O-glucosyltransferase 1)
- POMGNT1 (protein O-linked mannose N-acetylglucosaminyltransferase 1 (beta 1,2-))
- POMGNT2 (protein O-linked mannose N-acetylglucosaminyltransferase 2 (beta 1,4-))
- POMK (protein O-mannose kinase)
- POMT1 (protein O-mannosyltransferase 1)
- PSMD2 (proteasome 26S subunit ubiquitin receptor, non-ATPase 2)
- QTGAL (queuosine-tRNA galactosyltransferase)
- RPN2 (ribophorin II)
- SERP1 (stress associated endoplasmic reticulum protein 1)
- SERP2 (stress associated endoplasmic reticulum protein family member 2)
- SLC39A8 (solute carrier family 39 member 8)
- ST3GAL1 (ST3 beta-galactoside alpha-2,3-sialyltransferase 1)
- ST3GAL2 (ST3 beta-galactoside alpha-2,3-sialyltransferase 2)
- ST3GAL3 (ST3 beta-galactoside alpha-2,3-sialyltransferase 3)
- ST3GAL4 (ST3 beta-galactoside alpha-2,3-sialyltransferase 4)
- ST3GAL5 (ST3 beta-galactoside alpha-2,3-sialyltransferase 5)
- ST3GAL6 (ST3 beta-galactoside alpha-2,3-sialyltransferase 6)
- ST6GALNAC1 (ST6 N-acetylgalactosaminide alpha-2,6-sialyltransferase 1)
- ST6GALNAC2 (ST6 N-acetylgalactosaminide alpha-2,6-sialyltransferase 2)
- ST8SIA1 (ST8 alpha-N-acetyl-neuraminide alpha-2,8-sialyltransferase 1)
- ST8SIA2 (ST8 alpha-N-acetyl-neuraminide alpha-2,8-sialyltransferase 2)
- ST8SIA3 (ST8 alpha-N-acetyl-neuraminide alpha-2,8-sialyltransferase 3)
- ST8SIA4 (ST8 alpha-N-acetyl-neuraminide alpha-2,8-sialyltransferase 4)
- ST8SIA5 (ST8 alpha-N-acetyl-neuraminide alpha-2,8-sialyltransferase 5)
- ST8SIA6 (ST8 alpha-N-acetyl-neuraminide alpha-2,8-sialyltransferase 6)
- STT3A (STT3 oligosaccharyltransferase complex catalytic subunit A)
- STT3B (STT3 oligosaccharyltransferase complex catalytic subunit B)
- TET1 (tet methylcytosine dioxygenase 1)
- TET2 (tet methylcytosine dioxygenase 2)
- TET3 (tet methylcytosine dioxygenase 3)
- TMEM165 (transmembrane protein 165)
- TMEM258 (transmembrane protein 258)
- TMEM59 (transmembrane protein 59)
- TRAK1 (trafficking kinesin protein 1)
- TUSC3 (tumor suppressor candidate 3)

Link: http://amigo.geneontology.org/amigo/term/GO_0006486
